# ZOMEPIRAC

Organism: Homo sapiens
Source: Probes & Drugs

Targets (8):
- FBXO3 (F-box protein 3): biochemical pActivity 4.8
- LMNA (lamin A/C): biochemical pActivity 7.05
- PTGS1 (prostaglandin-endoperoxide synthase 1): modulator; biochemical pActivity 6.37
- CYP1A2 (cytochrome P450 family 1 subfamily A member 2): biochemical pActivity 4.9
- SMN1 (survival of motor neuron 1, telomeric): biochemical pActivity 5.35
- PTGS2 (prostaglandin-endoperoxide synthase 2): biochemical pActivity 4.82
- TSHR (thyroid stimulating hormone receptor): biochemical pActivity 4.4
- ABCB11 (ATP binding cassette subfamily B member 11): biochemical pActivity 4.14
